# negative regulation of cholesterol storage

Organism: Homo sapiens
Source: Gene Ontology annotations
Aspect: biological process
Evidence codes: IBA biological aspect of ancestor; IDA direct assay; IEA electronic annotation; IMP mutant phenotype; ISS sequence or structural similarity; TAS traceable author statement

Any process that decreases the rate or extent of cholesterol storage. Cholesterol storage is the accumulation and maintenance in cells or tissues of cholesterol, cholest-5-en-3 beta-ol, the principal sterol of vertebrates and the precursor of many steroids, including bile acids and steroid hormones.

Genes annotated directly (10):
- ABCA1 (ATP binding cassette subfamily A member 1): involved in, TAS PMID:18490524
- ABCG1 (ATP binding cassette subfamily G member 1): involved in, TAS PMID:18490524
- CES1 (carboxylesterase 1): involved in, IMP PMID:16971496; IMP PMID:18599737; IMP (occurs in macrophage) PMID:18762277
- MIR146A (microRNA 146a): acts upstream of, IDA (occurs in macrophage derived foam cell) PMID:21329689
- NR1H2 (nuclear receptor subfamily 1 group H member 2): involved in, IMP PMID:17693624; IEA
- NR1H3 (nuclear receptor subfamily 1 group H member 3): involved in, IMP PMID:17693624; IEA
- PPARA (peroxisome proliferator activated receptor alpha): involved in, IDA PMID:19114110
- PPARG (peroxisome proliferator activated receptor gamma): involved in, IDA PMID:19114110
- TREM2 (triggering receptor expressed on myeloid cells 2): involved in, ISS (part of bone marrow macrophage); IEA
- TTC39B (tetratricopeptide repeat domain 39B): involved in, ISS; IBA

Identifier: GO:0010887
Parent terms: is a regulation of cholesterol storage; is a negative regulation of lipid storage
Regulates: negatively regulates cholesterol storage
